# adrenocorticotropic

Organism: Homo sapiens
Source: Harmonizome dataset GeneRIF Biological Term Annotations
Set type: biological term
Association: gene-biological term associations from literature-supported statements describing functions of genes
Measurement: association by literature curation

Genes (7):
- CYP11B2 (cytochrome P450 family 11 subfamily B member 2)
- LGALS3 (galectin 3)
- MC2R (melanocortin 2 receptor)
- MRAP2 (melanocortin 2 receptor accessory protein 2)
- RUNX1 (RUNX family transcription factor 1)
- SLC6A15 (solute carrier family 6 member 15)
- TBX19 (T-box transcription factor 19)
